Organism: Arabidopsis thaliana
Source: miEAA, miRBase Seed family mature

microRNAs (1):
ath-miR5019

microRNA set: GUUGGGA
